# HP_ELEVATED_CIRCULATING_CALCITRIOL_CONCENTRATION

Organism: Homo sapiens
Source: MSigDB 2026.2.Hs, Human Phenotype Ontology

Elevated circulating calcitriol concentration. The concentration of calcitriol in the blood circulation is above the upper limit of normal. [HPO_CONTRIBUTOR:RGD_sjwang, PMID:24246681]

Members (6):
- CLCN5 (Cl-/H+ antiporter 5)
- GALNT3 (polypeptide N-acetylgalactosaminyltransferase 3)
- KL (klotho)
- SLC34A1 (solute carrier family 34 member 1)
- SLC34A3 (solute carrier family 34 member 3)
- VDR (vitamin D receptor)

Exact source: HP:0031415
